# Hereditary Macular Dystrophy

Organism: Homo sapiens
Source: Harmonizome dataset DisGeNET Gene-Disease Associations
Set type: disease
Association: gene-disease associations curated from genetic association studies
Measurement: genetic association by data aggregation from genome-wide association and other genetic association studies

Genes (37):
ABCA4, ALDH3A2, AMD1, BEST1, CDH3, CDKN2A, CDKN2D, CRB1, CRX, CTNNA1, ECM1, EFEMP1, EGF, ELOVL4, ERG, EYS, F9, GNB3, GNGT2, GUCA1A, IL23A, IL2RG, IMPG1, MFSD8, PEX1,
PITPNM3, PROM1, PRPH, PRPH2, RDH5, REG1A, ROM1, RPE, RPGR, TIMP3, TSPAN7, TST

Link: https://www.disgenet.org/browser/0/1/0/C0339508
